Organism: Mus musculus
Source: MSigDB 2026.2.Mm, Mammalian Phenotype Ontology

Members (8):
- Adam17 (a disintegrin and metallopeptidase domain 17)
- Dsg4 (desmoglein 4)
- Egfr (epidermal growth factor receptor)
- Lrig1 (leucine-rich repeats and immunoglobulin-like domains 1)
- Mysm1 (myb-like, SWIRM and MPN domains 1)
- Rela (Rela proto-oncogene, NFKB subunit)
- Scd1 (stearoyl-Coenzyme A desaturase 1)
- Sfn (stratifin)

Gene set: MP_DISTORTED_HAIR_FOLLICLE_PATTERN
twisted or contorted configuration of the arrangement of hair follicles in the skin
Exact source: MP:0000384
